positive regulation of axon regeneration
Drosophila melanogaster, Gene Ontology annotations

Any process that activates, maintains or increases the rate of axon regeneration.

Identifier: GO:0048680
Synonyms: up regulation of axon regeneration; up-regulation of axon regeneration; upregulation of axon regeneration
Parent terms: is a positive regulation of response to external stimulus; is a regulation of axon regeneration; is a positive regulation of neuron projection regeneration; is a positive regulation of response to wounding
Regulates: positively regulates axon regeneration
Child terms with annotated genes: positive regulation of sprouting of injured axon (4)
Aspect: biological process
Evidence codes: IMP mutant phenotype

Genes annotated directly (6):
- Akt (Akt kinase): involved in, IMP PMID:22759636
- Archease (archease): involved in, IMP PMID:25961792
- chic (chickadee): involved in, IMP PMID:24656828
- futsch (futsch): involved in, IMP PMID:31919191
- Imp (IGF-II mRNA-binding protein): involved in, IMP PMID:24656828
- ringer (ringmaker): involved in, IMP PMID:31919191

Further genes annotated to more specific terms (4):
spict, spas, Seipin, atl
